SHORT syndrome
Homo sapiens, GenCC gene-disease validity submissions

Identifier: MONDO:0010026

Genes (1):
- PIK3R1 (phosphoinositide-3-kinase regulatory subunit 1): moderate (autosomal dominant, Ambry Genetics); strong (autosomal dominant, Genomics England PanelApp); strong (autosomal dominant, Labcorp Genetics (formerly Invitae)) PMID:23810378 PMID:23810382; supportive (autosomal dominant, Orphanet) PMID:23810378 PMID:23810379; 1 more
